# neuroinflammatory response (GO:0150076)

Organism: Homo sapiens
Source: miEAA, GO Annotations indirect mature

microRNAs (19):
hsa-let-7b-5p, hsa-miR-125a-5p, hsa-miR-15a-5p, hsa-miR-15b-5p, hsa-miR-16-5p, hsa-miR-181a-5p, hsa-miR-212-3p, hsa-miR-24-3p, hsa-miR-26b-5p, hsa-miR-27a-3p, hsa-miR-29b-3p, hsa-miR-320a-3p, hsa-miR-331-3p, hsa-miR-335-5p, hsa-miR-340-5p, hsa-miR-409-3p, hsa-miR-423-3p, hsa-miR-429, hsa-miR-503-3p
